Gene list: Gastrointestinal Diseases
Species: Homo sapiens
Database: Harmonizome dataset HuGE Navigator Gene-Phenotype Associations
Set type: phenotype
Association: gene-phenotype associations by automated GWAS curation
Measurement: genetic association by text-mining

Genes (84):
- ABCB1 (ATP binding cassette subfamily B member 1)
- ABCC5 (ATP binding cassette subfamily C member 5)
- ABCG1 (ATP binding cassette subfamily G member 1)
- ACE (angiotensin I converting enzyme)
- ADRB2 (adrenoceptor beta 2)
- AGT (angiotensinogen)
- AGTR1 (angiotensin II receptor type 1)
- ALOX12 (arachidonate 12-lipoxygenase, 12S type)
- ALOX15 (arachidonate 15-lipoxygenase)
- ATIC (5-aminoimidazole-4-carboxamide ribonucleotide formyltransferase/IMP cyclohydrolase)
- ATM (ATM serine/threonine kinase)
- BAX (BCL2 associated X, apoptosis regulator)
- BCL2 (BCL2 apoptosis regulator)
- CASP10 (caspase 10)
- CASP3 (caspase 3)
- CASP8 (caspase 8)
- CDH1 (cadherin 1)
- CFTR (CF transmembrane conductance regulator)
- COMT (catechol-O-methyltransferase)
- CRP (C-reactive protein)
- CYP2C19 (cytochrome P450 family 2 subfamily C member 19)
- CYP2C9 (cytochrome P450 family 2 subfamily C member 9)
- CYP2D6 (cytochrome P450 family 2 subfamily D member 6 (gene/pseudogene))
- DPYD (dihydropyrimidine dehydrogenase)
- EGFR (epidermal growth factor receptor)
- ERCC1 (ERCC excision repair 1, endonuclease non-catalytic subunit)
- ERCC2 (ERCC excision repair 2, TFIIH core complex helicase subunit)
- F5 (coagulation factor V)
- FAAH (fatty acid amide hydrolase)
- FGF2 (fibroblast growth factor 2)
- FPGS (folylpolyglutamate synthase)
- GGH (gamma-glutamyl hydrolase)
- GNB3 (G protein subunit beta 3)
- GPBAR1 (G protein-coupled bile acid receptor 1)
- GPX3 (glutathione peroxidase 3)
- GSTT1 (glutathione S-transferase theta 1)
- HLA-A (major histocompatibility complex, class I, A)
- HLA-B (major histocompatibility complex, class I, B)
- HLA-DQA1 (major histocompatibility complex, class II, DQ alpha 1)
- HLA-DQB1 (major histocompatibility complex, class II, DQ beta 1)
- HLA-G (major histocompatibility complex, class I, G)
- HNF1A (HNF1 homeobox A)
- HTR1A (5-hydroxytryptamine receptor 1A)
- HTR2A (5-hydroxytryptamine receptor 2A)
- HTR3A (5-hydroxytryptamine receptor 3A)
- HTR4 (5-hydroxytryptamine receptor 4)
- IL10 (interleukin 10)
- IL1B (interleukin 1 beta)
- IL1RN (interleukin 1 receptor antagonist)
- IL6 (interleukin 6)
- ITPA (inosine triphosphatase)
- KCNH2 (potassium voltage-gated channel subfamily H member 2)
- LCT (lactase)
- LIG4 (DNA ligase 4)
- MCM6 (minichromosome maintenance complex component 6)
- MET (MET proto-oncogene, receptor tyrosine kinase)
- MIF (macrophage migration inhibitory factor)
- MLH1 (mutL homolog 1)
- MPO (myeloperoxidase)
- MT-CO1 (mitochondrially encoded cytochrome c oxidase I)
- MTHFR (methylenetetrahydrofolate reductase)
- MTR (5-methyltetrahydrofolate-homocysteine methyltransferase)
- NOD2 (nucleotide binding oligomerization domain containing 2)
- NPSR1 (neuropeptide S receptor 1)
- PTGES (prostaglandin E synthase)
- PTGS1 (prostaglandin-endoperoxide synthase 1)
- PTGS2 (prostaglandin-endoperoxide synthase 2)
- RFC1 (replication factor C subunit 1)
- RNR2 (RNA, ribosomal 45S cluster 2)
- SCN5A (sodium voltage-gated channel alpha subunit 5)
- SHMT1 (serine hydroxymethyltransferase 1)
- SLC6A4 (solute carrier family 6 member 4)
- SLCO1B1 (solute carrier organic anion transporter family member 1B1)
- SRC (SRC proto-oncogene, non-receptor tyrosine kinase)
- TLR9 (toll like receptor 9)
- TNF (tumor necrosis factor)
- TPMT (thiopurine S-methyltransferase)
- TYMS (thymidylate synthetase)
- UGT1A1 (UDP glucuronosyltransferase family 1 member A1)
- UGT1A6 (UDP glucuronosyltransferase family 1 member A6)
- UGT1A8 (UDP glucuronosyltransferase family 1 member A8)
- UGT1A9 (UDP glucuronosyltransferase family 1 member A9)
- XDH (xanthine dehydrogenase)
- XRCC3 (X-ray repair cross complementing 3)
